dilated cardiomyopathy 1Y
Xenopus laevis, Alliance of Genome Resources disease annotations

A dilated cardiomyopathy that has material basis in mutation in the TPM1 gene on chromosome 15q22.1.

Identifier: DOID:0110457
Synonyms: CMD1Y
Parent terms: is a autosomal dominant disease; is a dilated cardiomyopathy
Evidence codes: IEA electronic annotation

Associated genes (2):
- tpm1.L (tropomyosin 1 L homeolog): implicated via orthology, IEA based on TPM1 (Hsa)
- tpm1.S (tropomyosin 1 S homeolog): implicated via orthology, IEA based on TPM1 (Hsa)
